Organism: Xenopus laevis
Source: Alliance of Genome Resources disease annotations
Evidence codes: IEA electronic annotation

Associated genes (2):
- tcf4.S (transcription factor 4 S homeolog): implicated via orthology, IEA based on TCF4 (Hsa)
- tcf4.L (transcription factor 4 L homeolog): implicated via orthology, IEA based on TCF4 (Hsa)

Further genes annotated to more specific terms (4):
nrxn1.S, cntnap2.L, cntnap2.S, nrxn1.L

Disease: Pitt-Hopkins syndrome
A syndrome characterized by intellectual disability and developmental delay, breathing problems, recurrent seizures, and distinctive facial features and that has material basis in heterozygous de novo mutations in the TCF4 gene in chromosome 18q21.
Identifier: DOID:0060488
Synonyms: PTHS; severe epileptic encephalopathy, with autonomic dysfunction; syndromal mental retardation, with intermittent hyperventilation
Parent terms: is a autosomal dominant disease; is a intellectual disability; is a epilepsy; is a syndrome; is a Hyperventilation
Child terms with annotated genes: cortical dysplasia-focal epilepsy syndrome (2); Pitt-Hopkins-like syndrome 2 (2)
